# energy coupled proton transmembrane transport, against electrochemical gradient

Organism: Rattus norvegicus
Source: Gene Ontology annotations
Aspect: biological process
Evidence codes: TAS traceable author statement

The transport of protons across a membrane and against an electrochemical gradient, using energy from a source such as ATP hydrolysis, light, or electron transport.

Genes annotated directly (2):
- Atp1a1 (ATPase Na+/K+ transporting subunit alpha 1): involved in, TAS PMID:16269407
- Atp1a2 (ATPase Na+/K+ transporting subunit alpha 2): involved in, TAS PMID:11950769

Further genes annotated to more specific terms (4):
- mt-Cytb (cytochrome b, mitochondrial)
- mt-Nd4 (NADH dehydrogenase 4, mitochondrial)
- mt-Nd5 (NADH dehydrogenase 5, mitochondrial)
- Ndufs7 (NADH:ubiquinone oxidoreductase core subunit S7)

Identifier: GO:0015988
Parent terms: is a proton transmembrane transport
Child terms with annotated genes: electron transport coupled proton transport (4)
